Organism: Homo sapiens
Source: Gene Ontology annotations
Aspect: molecular function
Evidence codes: IEA electronic annotation; ISS sequence or structural similarity

Genes annotated directly (1):
- SLC39A14 (solute carrier family 39 member 14): enables, ISS; IEA

Further genes annotated to more specific terms (23):
- SLC12A1 (solute carrier family 12 member 1)
- SLC12A2 (solute carrier family 12 member 2)
- SLC12A3 (solute carrier family 12 member 3)
- SLC12A4 (solute carrier family 12 member 4)
- SLC12A5 (solute carrier family 12 member 5)
- SLC12A6 (solute carrier family 12 member 6)
- SLC12A7 (solute carrier family 12 member 7)
- SLC12A8 (solute carrier family 12 member 8)
- SLC12A9 (solute carrier family 12 member 9)
- SLC13A1 (solute carrier family 13 member 1)
- SLC18A1 (solute carrier family 18 member A1)
- SLC18A2 (solute carrier family 18 member A2)
- SLC22A1 (solute carrier family 22 member 1)
- SLC5A5 (solute carrier family 5 member 5)
- SLC6A1 (solute carrier family 6 member 1)
- SLC6A11 (solute carrier family 6 member 11)
- SLC6A12 (solute carrier family 6 member 12)
- SLC6A13 (solute carrier family 6 member 13)
- SLC6A2 (solute carrier family 6 member 2)
- SLC6A3 (solute carrier family 6 member 3)
- SLC6A4 (solute carrier family 6 member 4)
- SLC6A6 (solute carrier family 6 member 6)
- SLC6A8 (solute carrier family 6 member 8)

GO term: monoatomic anion:monoatomic cation symporter activity
Enables the transfer of a solute or solutes from one side of a membrane to the other according to the reaction: anion(out) + cation(out) = anion(in) + cation(in).
Identifier: GO:0015296
Parent terms: is a monoatomic anion transmembrane transporter activity; is a solute:monoatomic cation symporter activity
Child terms with annotated genes: monoatomic anion:sodium symporter activity (17); chloride:monoatomic cation symporter activity (21)
